# posterior midgut development (GO:0007497)

Organism: Homo sapiens
Source: miEAA, GO Annotations indirect mature

microRNAs (10):
- hsa-miR-15a-5p
- hsa-miR-29a-3p
- hsa-miR-129-5p
- hsa-miR-31-5p
- hsa-miR-192-5p
- hsa-miR-195-5p
- hsa-miR-218-5p
- hsa-miR-215-5p
- hsa-miR-27b-3p
- hsa-miR-128-3p
